Cell type: Microglia cells, Retina
Species: Homo sapiens
Database: singleCellBase
Papers: Molecular characterization of foveal versus peripheral human retina by single-cell RNA sequencing | A single-cell transcriptome atlas of the adult Human retina | Single-cell transcriptomic atlas of the human retina identifies cell types associated with age-related macular degeneration | Using Transcriptomic Analysis to Assess Double-Strand Break Repair Activity: Towards Precise in Vivo Genome Editing
Tissue: Retina

Markers, PMID 31075224 (1):
C1QA

Markers, PMID 31436334 (3):
- HLA- DPB1
- HLA-DPA1 (major histocompatibility complex, class II, DP alpha 1)
- HLA-DRA (major histocompatibility complex, class II, DR alpha)

Markers, PMID 31653841 (1):
GLUL

Markers, PMID 31653841 (1):
C1QA

Markers, PMID 32085662 (6):
AIF1, C1QA, HLA-DPA1, HLA-DPB1, HLA-DRA, TMEM119
